# Giant Cell Glioblastoma

Organism: Homo sapiens
Source: DisGeNET, curated associations
Class: Neoplastic Process

Associated genes (84):
- MGMT (O-6-methylguanine-DNA methyltransferase): score 0.51; CTD, ORPHANET; 4 papers
- EGFR (epidermal growth factor receptor): score 0.50; CTD, ORPHANET; 5 papers
- LZTR1 (leucine zipper like post translational regulator 1): score 0.50; CTD, ORPHANET; 3 papers
- SEPTIN14 (septin 14): score 0.50; CTD, ORPHANET; 3 papers
- TP53 (tumor protein p53): score 0.34; ORPHANET; 1 papers
- EGF (epidermal growth factor): score 0.31; CTD; 1 papers
- IDH1 (isocitrate dehydrogenase (NADP(+)) 1): score 0.31; ORPHANET; 1 papers
- JAG1 (jagged canonical Notch ligand 1): score 0.30; CTD; 1 papers
- APC (APC regulator of Wnt signaling pathway): score 0.30; CTD; 1 papers
- BCHE (butyrylcholinesterase): score 0.30; CTD; 1 papers
- BMI1 (BMI1 proto-oncogene, polycomb ring finger): score 0.30; CTD; 1 papers
- RUNX1 (RUNX family transcription factor 1): score 0.30; CTD; 1 papers
- RUNX3 (RUNX family transcription factor 3): score 0.30; CTD; 1 papers
- CCNH (cyclin H): score 0.30; CTD; 1 papers
- CD9 (CD9 molecule): score 0.30; CTD; 1 papers
- CDK6 (cyclin dependent kinase 6): score 0.30; CTD; 1 papers
- CHI3L1 (chitinase 3 like 1): score 0.30; CTD; 1 papers
- CSTA (cystatin A): score 0.30; CTD; 1 papers
- CSTB (cystatin B): score 0.30; CTD; 1 papers
- CTNND2 (catenin delta 2): score 0.30; CTD; 1 papers
- CTSB (cathepsin B): score 0.30; CTD; 1 papers
- CTSK (cathepsin K): score 0.30; CTD; 1 papers
- DUSP6 (dual specificity phosphatase 6): score 0.30; CTD; 1 papers
- FAT1 (FAT atypical cadherin 1): score 0.30; CTD; 1 papers
- FGFR1 (fibroblast growth factor receptor 1): score 0.30; ORPHANET; 1 papers
- FGFR3 (fibroblast growth factor receptor 3): score 0.30; ORPHANET; 1 papers
- FN1 (fibronectin 1): score 0.30; CTD; 1 papers
- FOSL2 (FOS like 2, AP-1 transcription factor subunit): score 0.30; CTD; 1 papers
- MTOR (mechanistic target of rapamycin kinase): score 0.30; CTD; 1 papers
- GDNF (glial cell derived neurotrophic factor): score 0.30; CTD; 1 papers
- GRIK2 (glutamate ionotropic receptor kainate type subunit 2): score 0.30; CTD; 1 papers
- GSTT1 (glutathione S-transferase theta 1): score 0.30; CTD; 1 papers
- H2AX (H2A.X variant histone): score 0.30; CTD; 1 papers
- H3-3A (H3.3 histone A): score 0.30; CTD; 2 papers
- HIF1A (hypoxia inducible factor 1 subunit alpha): score 0.30; CTD; 1 papers
- HES1 (hes family bHLH transcription factor 1): score 0.30; CTD; 1 papers
- IFNA2 (interferon alpha 2): score 0.30; CTD; 1 papers
- IL1B (interleukin 1 beta): score 0.30; CTD; 1 papers
- IL2 (interleukin 2): score 0.30; CTD; 1 papers
- CXCL8 (C-X-C motif chemokine ligand 8): score 0.30; CTD; 1 papers
- JAG2 (jagged canonical Notch ligand 2): score 0.30; CTD; 1 papers
- MDM4 (MDM4 regulator of p53): score 0.30; CTD; 1 papers
- MET (MET proto-oncogene, receptor tyrosine kinase): score 0.30; CTD; 1 papers
- MMP2 (matrix metallopeptidase 2): score 0.30; CTD; 1 papers
- MMP9 (matrix metallopeptidase 9): score 0.30; CTD; 1 papers
- MYC (MYC proto-oncogene, bHLH transcription factor): score 0.30; CTD; 1 papers
- NF1 (neurofibromin 1): score 0.30; CTD; 1 papers
- NFKBIA (NFKB inhibitor alpha): score 0.30; ORPHANET; 1 papers
- NOTCH1 (notch receptor 1): score 0.30; CTD; 1 papers
- NOTCH2 (notch receptor 2): score 0.30; CTD; 1 papers
- NOTCH3 (notch receptor 3): score 0.30; CTD; 1 papers
- PRKN (parkin RBR E3 ubiquitin protein ligase): score 0.30; CTD; 1 papers
- PIM1 (Pim-1 proto-oncogene, serine/threonine kinase): score 0.30; CTD; 1 papers
- PML (PML nuclear body scaffold): score 0.30; CTD; 1 papers
- PPARG (peroxisome proliferator activated receptor gamma): score 0.30; ORPHANET; 1 papers
- PTK2 (protein tyrosine kinase 2): score 0.30; CTD; 1 papers
- BRD2 (bromodomain containing 2): score 0.30; CTD; 1 papers
- TACC1 (transforming acidic coiled-coil containing protein 1): score 0.30; ORPHANET; 1 papers
- TGM2 (transglutaminase 2): score 0.30; CTD; 2 papers
- TP53BP1 (tumor protein p53 binding protein 1): score 0.30; CTD; 1 papers
- VEGFA (vascular endothelial growth factor A): score 0.30; CTD; 1 papers
- WT1 (WT1 transcription factor): score 0.30; CTD; 1 papers
- H3C2 (H3 clustered histone 2): score 0.30; CTD; 1 papers
- LTBP4 (latent transforming growth factor beta binding protein 4): score 0.30; CTD; 1 papers
- RECK (reversion inducing cysteine rich protein with kazal motifs): score 0.30; CTD; 1 papers
- BHLHE40 (basic helix-loop-helix family member e40): score 0.30; CTD; 1 papers
- TNFSF10 (TNF superfamily member 10): score 0.30; CTD; 1 papers
- PROM1 (prominin 1): score 0.30; CTD; 3 papers
- NCOR1 (nuclear receptor corepressor 1): score 0.30; CTD; 1 papers
- NDRG1 (N-myc downstream regulated 1): score 0.30; CTD; 1 papers
- TACC3 (transforming acidic coiled-coil containing protein 3): score 0.30; ORPHANET; 1 papers
- HEY1 (hes related family bHLH transcription factor with YRPW motif 1): score 0.30; CTD; 1 papers
- BRD4 (bromodomain containing 4): score 0.30; CTD; 2 papers
- SUZ12 (SUZ12 polycomb repressive complex 2 subunit): score 0.30; CTD; 1 papers
- TES (testin LIM domain protein): score 0.30; CTD; 1 papers
- ZBTB7A (zinc finger and BTB domain containing 7A): score 0.30; CTD; 1 papers
- POLK (DNA polymerase kappa): score 0.30; CTD; 1 papers
- SRRT (serrate, RNA effector molecule): score 0.30; CTD; 1 papers
- LRRC59 (leucine rich repeat containing 59): score 0.30; CTD; 1 papers
- TRMT11 (tRNA methyltransferase 11): score 0.30; CTD; 1 papers
- TMEM135 (transmembrane protein 135): score 0.30; CTD; 1 papers
- MACIR (macrophage immunometabolism regulator): score 0.30; CTD; 1 papers
- DEUP1 (deuterosome assembly protein 1): score 0.30; CTD; 1 papers
- SLC22A10 (solute carrier family 22 member 10 (gene/pseudogene)): score 0.30; CTD; 1 papers

UMLS: C0334588
